Tmco1
Mus musculus, miEAA, miRTarBase mature

microRNAs (15):
mmu-miR-675-3p mmu-miR-466k mmu-miR-297b-5p mmu-miR-466i-5p mmu-miR-297c-5p mmu-miR-466a-5p mmu-miR-466l-5p mmu-miR-511-3p mmu-miR-1198-5p mmu-miR-466d-5p mmu-miR-466p-5p mmu-miR-297a-5p mmu-miR-3065-5p mmu-miR-466e-5p mmu-miR-1187
